Hepadnavirus infection
Homo sapiens, Enrichr library Rare Diseases GeneRIF Gene Lists

Set type: genes associated with a disease
Resource: https://www.ncbi.nlm.nih.gov/gene/about-generif

Genes (141):
- ABCB1 (ATP binding cassette subfamily B member 1)
- AFP (alpha fetoprotein)
- AICDA (activation induced cytidine deaminase)
- APOA1 (apolipoprotein A1)
- APOBEC3B (apolipoprotein B mRNA editing enzyme catalytic subunit 3B)
- APOBEC3C (apolipoprotein B mRNA editing enzyme catalytic subunit 3C)
- APOBEC3G (apolipoprotein B mRNA editing enzyme catalytic subunit 3G)
- APOE (apolipoprotein E)
- BCL2 (BCL2 apoptosis regulator)
- BTLA (B and T lymphocyte associated)
- CCL2 (C-C motif chemokine ligand 2)
- CCL5 (C-C motif chemokine ligand 5)
- CCN2 (cellular communication network factor 2)
- CCND2 (cyclin D2)
- CCR2 (C-C motif chemokine receptor 2)
- CCR5 (C-C motif chemokine receptor 5)
- CD209 (CD209 molecule)
- CD244 (CD244 molecule)
- CD274 (CD274 molecule)
- CD28 (CD28 molecule)
- CD40 (CD40 molecule)
- CD8A (CD8 subunit alpha)
- CDH1 (cadherin 1)
- CDKN2A (cyclin dependent kinase inhibitor 2A)
- CEMIP2 (cell migration inducing hyaluronidase 2)
- CIITA (class II major histocompatibility complex transactivator)
- CTHRC1 (collagen triple helix repeat containing 1)
- CTLA4 (cytotoxic T-lymphocyte associated protein 4)
- CTNNB1 (catenin beta 1)
- CXCL10 (C-X-C motif chemokine ligand 10)
- CXCL8 (C-X-C motif chemokine ligand 8)
- CXCR1 (C-X-C motif chemokine receptor 1)
- CXCR4 (C-X-C motif chemokine receptor 4)
- CYP2E1 (cytochrome P450 family 2 subfamily E member 1)
- DDB1 (damage specific DNA binding protein 1)
- DDX3X (DEAD-box helicase 3 X-linked)
- DNMT1 (DNA methyltransferase 1)
- EGF (epidermal growth factor)
- ESR1 (estrogen receptor 1)
- FAS (Fas cell surface death receptor)
- FASLG (Fas ligand)
- FURIN (furin, paired basic amino acid cleaving enzyme)
- GPT (glutamic--pyruvic transaminase)
- HAVCR2 (hepatitis A virus cellular receptor 2)
- HLA-A (major histocompatibility complex, class I, A)
- HLA-B (major histocompatibility complex, class I, B)
- HLA-C (major histocompatibility complex, class I, C)
- HLA-DPA1 (major histocompatibility complex, class II, DP alpha 1)
- HLA-DPB1 (major histocompatibility complex, class II, DP beta 1)
- HLA-DQA1 (major histocompatibility complex, class II, DQ alpha 1)
- HLA-DQB1 (major histocompatibility complex, class II, DQ beta 1)
- HLA-DRB1 (major histocompatibility complex, class II, DR beta 1)
- HLA-G (major histocompatibility complex, class I, G)
- HNF4A (hepatocyte nuclear factor 4 alpha)
- HSPA5 (heat shock protein family A (Hsp70) member 5)
- IFIH1 (interferon induced with helicase C domain 1)
- IFNA1 (interferon alpha 1)
- IFNA2 (interferon alpha 2)
- IFNAR1 (interferon alpha and beta receptor subunit 1)
- IFNB1 (interferon beta 1)
- IFNG (interferon gamma)
- IFNL1 (interferon lambda 1)
- IFNL3 (interferon lambda 3)
- IGF2 (insulin like growth factor 2)
- IL10 (interleukin 10)
- IL12A (interleukin 12A)
- IL12B (interleukin 12B)
- IL17A (interleukin 17A)
- IL18 (interleukin 18)
- IL1B (interleukin 1 beta)
- IL1R1 (interleukin 1 receptor type 1)
- IL2 (interleukin 2)
- IL21 (interleukin 21)
- IL22 (interleukin 22)
- IL27 (interleukin 27)
- IL32 (interleukin 32)
- IL4 (interleukin 4)
- IL6 (interleukin 6)
- IRF3 (interferon regulatory factor 3)
- JUN (Jun proto-oncogene, AP-1 transcription factor subunit)
- KIF1B (kinesin family member 1B)
- KLRK1 (killer cell lectin like receptor K1)
- LAMTOR5 (late endosomal/lysosomal adaptor, MAPK and MTOR activator 5)
- MICA (MHC class I polypeptide-related sequence A)
- MIF (macrophage migration inhibitory factor)
- MIR122 (microRNA 122)
- MIR125A (microRNA 125a)
- MIR125B1 (microRNA 125b-1)
- MIR130A (microRNA 130a)
- MIR146A (microRNA 146a)
- MIR155 (microRNA 155)
- MIR15A (microRNA 15a)
- MIR16-1 (microRNA 16-1)
- MIR372 (microRNA 372)
- MIR373 (microRNA 373)
- MIRLET7A1 (microRNA let-7a-1)
- MMP9 (matrix metallopeptidase 9)
- MTHFR (methylenetetrahydrofolate reductase)
- MX1 (MX dynamin like GTPase 1)
- NFKB1 (nuclear factor kappa B subunit 1)
- NOTCH1 (notch receptor 1)
- NR1H4 (nuclear receptor subfamily 1 group H member 4)
- OAS1 (2'-5'-oligoadenylate synthetase 1)
- PDCD1 (programmed cell death 1)
- PIK3CA (phosphatidylinositol-4,5-bisphosphate 3-kinase catalytic subunit alpha)
- PLK1 (polo like kinase 1)
- PNPLA3 (patatin like domain 3, 1-acylglycerol-3-phosphate O-acyltransferase)
- PPARG (peroxisome proliferator activated receptor gamma)
- PPARGC1A (PPARG coactivator 1 alpha)
- PPIA (peptidylprolyl isomerase A)
- PSMB8 (proteasome 20S subunit beta 8)
- PTGS2 (prostaglandin-endoperoxide synthase 2)
- PTHLH (parathyroid hormone like hormone)
- RIGI (RNA sensor RIG-I)
- SAMHD1 (SAM and HD domain containing deoxynucleoside triphosphate triphosphohydrolase 1)
- SATB1 (SATB homeobox 1)
- SLC10A1 (solute carrier family 10 member 1)
- SMC5 (structural maintenance of chromosomes 5)
- SMC6 (structural maintenance of chromosomes 6)
- SOCS3 (suppressor of cytokine signaling 3)
- SPINK1 (serine peptidase inhibitor Kazal type 1)
- STAT1 (signal transducer and activator of transcription 1)
- STAT3 (signal transducer and activator of transcription 3)
- STAT4 (signal transducer and activator of transcription 4)
- STING1 (stimulator of interferon response cGAMP interactor 1)
- TAP1 (transporter 1, ATP binding cassette subfamily B member)
- TAP2 (transporter 2, ATP binding cassette subfamily B member)
- TERT (telomerase reverse transcriptase)
- TGFB1 (transforming growth factor beta 1)
- TLR2 (toll like receptor 2)
- TLR3 (toll like receptor 3)
- TLR4 (toll like receptor 4)
- TLR7 (toll like receptor 7)
- TLR9 (toll like receptor 9)
- TNF (tumor necrosis factor)
- TNFAIP3 (TNF alpha induced protein 3)
- TNFRSF10B (TNF receptor superfamily member 10b)
- TNFSF10 (TNF superfamily member 10)
- TP53 (tumor protein p53)
- VDR (vitamin D receptor)
- VEGFA (vascular endothelial growth factor A)
